Rad23b (RAD23 homolog B, nucleotide excision repair protein)
Mus musculus, TFLink, small- and large-scale evidence

Targets (2671):
Crocc Rint1 Ccdc136 Vangl1 Dync1i1 Lgals3 Micos10 Rsad1 Tspan31 Mzt2 Cd80 Mrrf Cnot11 Zswim4 Def6 Sfrp1 Naxe Stard4 Ube2q1 Alyref Nsa2 Slc38a12 Arhgap32 Mxd4 Hs6st1
Csnk1a1 Hsd17b11 Tomm40 Fbf1 Romo1 Dennd2b Rnf7 Ccdc62 Ppp1cc Vps45 Mgme1 Marf1 Scg5 Cspg4 Dag1 Nsun2 Thoc6 Rpl5 Unc5cl Afg2a Rpl15 Snapc3 Cep170 Cab39 Onecut2
Stk11ip Chd9 Oxr1 Rps3 Zfp367 Ergic2 Atp6v0d1 Aatf Dazap1 Iqank1 Rab12 Elmod3 Lztr1 Rbm4b Map3k1 Entrep3 Ubac2 Herpud1 Mcat Rasal2 Ss18l1 Ilrun Notch1 Arpin Tatdn3
Gadd45g Tbk1 Letm1 Mrto4 Msx1 Tmco6 Herc2 Hdac5 Kcnn2 Ppig Usp49 Cep164 Camk1d Slc6a3 Arhgap21 Rnf167 Gmeb1 Pan3 Tcea1 Ythdf3 Sphk2 Mdh1b Prr14l Mrps27 Rif1
Ppp1r12b Mettl23 Akain1 Ppp1r8 Poc1a Slc35e3 Atp6v1c1 Syne4 Col2a1 Ttpal Igsf8 Dvl3 Dpagt1 Mtmr11 Atp2b2 Cdc123 Il33 Naf1 Trappc9 Chchd7 Sptbn1 Lef1 Sucla2 Impdh2 Oaz2
Def8 Ino80e Sack1h Plcxd2 Spta1 Slc9a8 Nlrc3 Slc7a6 Ddx39b Msmo1 Calm3 Dmc1 Wsb1 Olfm1 Efr3a Calcoco2 Alkbh5 Gstcd Esrrb Fastkd2 Pts Zfp207 Dnai1 Pierce2 Sinhcaf
Hmgxb3 Tln1 Atp9b Cdc42 Dmac2 Pir Ap5s1 Wdr25 Ptp4a2 Zbtb38 Arl6ip5 Ttc39d Zscan12 Bcl10 Nsun6 Mtch1 Tapt1 Nanog Klhdc1 Stk38 Polr3e Ank2 Anxa2 Asb15 Hat1
Rgs3 Pmvk Apod Xylb Gpatch8 Gars1 Mcrip2 Dusp6 Eif2b1 Ankrd35 Nup153 Kdm2b Pitx1 Htr7 Uba52 Msantd3 Mtf2 Sik3 Aasdh Oxsm Sgms1 Fam3c Ebi3 Pou4f3 Rnf166
Grb7 Pomk Cnot6 Btg2 Rlim Sass6 Fbxo11 Neurod1 Pclo Repin1 Sergef Tcf7l2 Fbxw5 Htra1 Hmgb2 Trmu Gjc1 Mpv17l2 Unkl Arrdc1 Zfp667 Hnrnpa0 Osbpl10 Disp3 Them4
Pyurf Tusc2 Ftl1 Apela Stoml2 P3h4 Acsl3 Blmh Ppp4r3a Tmem216 Vamp3 Ccin Tbl1xr1 Eif5b Rsl1d1 Fstl3 Fahd1 Mob1b Kxd1 Acaca Mfap3l Mink1 Slc12a8 Seh1l Ascc2
Rrn3 Pip5k1a Mon1a Radil Eef2kmt Slc35c1 Sumo1 Ncbp2 Paqr3 Isoc1 Pcnx4 Map3k11 Rere Usp3 Cabin1 Dusp7 Srd5a1 Wnt5b Fra10ac1 Eci1 Fancd2os Osbpl1a Dnaja2 Hapln4 Svop
Dgat2 Ccdc125 Sertad3 Gale Atr Pinx1 Zcrb1 Exoc3 Abhd13 Lig1 Pofut1 Rpp25l Acadsb Atp6v1g2 Tsr2 Pcdhgc3 Ivns1abp Timp1 Xrn1 Thoc1 Ctbp2 Gm14401 Pskh1 Cops7b Apobec1
R3hcc1l Septin11 Ttll4 Phc2 Csrp1 Dlk2 Abraxas1 Rtf2 Khsrp Tle5 Fam220a Snrpd1 Vac14 Pop5 Adgra1 Chd2 Tmem47 Rbm26 Brsk1 Abca8b Psmd9 Mrpl4 Camta1 Dab2ip Psma6
Ccdc82 Gm10549 Sfpq Ncf2 Prickle4 Tnfrsf1a Aacs 4933430I17Rik Adam22 Hps1 Naa40 Ffar4 Tent2 Lrriq4 Actl6a Abcg2 Tcf4 Alms1 Fcf1 Hecw2 Pom121 Harbi1 Kdelr2 Bche Fiz1
Pbdc1 Cggbp1 Espl1 Endog Cox19 Mapkapk5 Parp6 Atp5pf Krt8 Trp53i13 Cers1 Aar2 Cped1 Ints4 Fxr1 Mutyh Ddost Mtpn Cpsf6 Iscu Map4 H3c1 Prune1 Ssna1 Mtres1
Fam43a Slc35b1 Prx Vdac1 Snap47 Eif3b Fbxw8 Sqle 4930503L19Rik Hspb1 Fscn1 Plag1 Itfg1 Zmym6 Tnfsf9 Tmem54 Mrpl52 Pdzd8 Rab23 Cdk5r2 Pfkm Kif16b Uba1 Zfp113 Prpf6
Znrf1 Gabpa Ubac1 Fam53c Puf60 Drg2 Slc52a3 Irf2bpl Noc4l Ufl1 Scp2 Nob1 Etnk1 Rps6ka5 Ctbs Nr1h3 Stx18 Eral1 Zfp46 Il17rc Phlda2 Castor1 Pus7 Cers2 Med27
Ddi2 Trim6 Gm3625 Sybu Pex3 Tbrg1 Phf23 Med6 Astn1 Tirap D16Ertd472e Smn1 Usp36 Tsku Ptpn3 Xpnpep1 Kif21b Gpr27 Steap4 Usp14 Bri3bp Shmt1 Rps3a1 Ccdc22 Tmem222
Wiz Arhgef19 Ermp1 Ston1 Gpx1 Mef2b Jmjd6 Abhd6 Ropn1l Dpysl2 Rab33b Grhl3 Plekhf2 Ppp1r7 Coq4 Rpl10a Ankrd17 Gm2a Fgf9 Lrrc59 Akap5 Anp32a St7 Zfp106 Vps9d1
Tafa4 Gemin6 Pacsin1 Pank3 Tle6 Thumpd2 Hnrnpul2 Atp5f1e Rab37 Cd109 Sbno2 Fam161b Necap2 Retsat Hbs1l Usp44 Naa12 Eif1b Zmym1 Hmg20b Rfc4 Glra2 Ppat Mief2 Clptm1l
Pou2f2 Palb2 Mrpl45 Liph Rbck1 Msh5 Ccdc112 Serinc3 Nup35 Zfp790 Exosc7 Hps6 Taf10 Brap Ikzf5 Lrpap1 Mms22l Rpf2 Ube2t Txnl4a Pdss1 Ndufa10 Otub1 Ptgr2 Ptcd1
Filip1 Pcdhgc5 Zfp524 Mapkbp1 Nectin3 Bcl2l2 Arl5b Ubap1 Tbc1d13 Foxk2 Ppm1l Pde8a Trio Papola Txlnb Naa11 Nvl Pgam1 Hnrnpf Cdc40 Neurog3 Rbbp7 Urod Plekhg5 Dmap1
Rpa1 Manbal Cfap20 Thbs3 Gcn1 Ago3 Iqcc Farsb Ankrd13a Pgap1 Slc48a1 Chn1 Akr1a1 Tbc1d15 Mrpl39 Wwp1 Gatc Yipf2 Spty2d1 Slc72a1 Gnpat Smim14 Nol12 Kcnk5 Cmtr1
Wapl Rab10 Gpc4 Slc30a5 Nat9 Inpp5d Gmfb Dlg5 Ddx19b Cish Jak3 Mmadhc Tdh Kiz Syne1 Frat2 Luzp1 Gtf2a1 Ltbp4 Tmem19 Pcyt1b Cwc27 2210418O10Rik Ntn1 Itgb3
Crbn Bdh1 Arv1 Ppan Rad52 Dppa4 Crmp1 Hectd3 Coq6 Elavl2 Ptpn13 Osbpl7 Sgk3 Mrps23 Gm5464 Sec24a Dennd1a Hs3st4 Abhd17a Phf20l1 Slc25a33 Ackr3 Nsun4 Mindy4 Psph
Gin1 Rpl34 Ubl7 Tada2a Cbx5 Calcoco1 Mmaa Pbk Rpl22 Nudt5 Kif5a Zbtb11 Hira Itga1 Bmpr1b Zfp12 Col5a3 Dpp9 Snapc4 Tor1a Dock9 Fam131a Mrps16 Drap1 Atoh1
Lemd1 Gtf2e2 Git1 Polk Inafm2 Inpp5a Cenpu Rell2 Hibch Wrap53 Txndc9 Xkr5 Csk Nmbr Pecr Zfp36l2 Nopchap1 Tmem39a Slc22a21 Entpd6 Slc4a2 Dnttip2 Ppp2ca Tas1r1 Rassf7
Cdkl3 Aars2 Rps10 Pbx4 Chrna9 Ctu2 Pafah2 Mterf4 Pheta1 Tnfrsf9 Ripply1 Cdk8 Ssr2 Haus8 Poglut1 Npc2 Igf2bp3 Thumpd1 Ggh Rps16 Krr1 Trim52 Ranbp2 Gm42688 Bysl
Nek4 Upp1 Odc1 Phf13 Hmgxb4 Nop58 Cul5 Atxn7l1 Lig4 Clstn2 Trmt10c Rabgap1l Pygo2 Exo1 Coq9 Dctn5 Neurl1a Mn1 Ppil4 Pphln1 Bet1l Klf16 Dnajc5 Tspyl2 Snx5
Dhdh Rad9a Ak2 Mettl5 Raf1 Mindy1 Rad51 Mtx3 Vps25 Klhl17 Mtmr4 Zfp143 Rps6ka1 Zfp408 Tmem38b Epb41l5 Rab27a Hcn3 Vwa2 Atrn Crct1 Mul1 Nup43 Akirin1 Tmed2
Tomm20 Pcna Phactr2 Etf1 Apobec3 Tcof1 Dcp1a Hmgb1 Prdm4 Usp19 Ints10 Zfp655 Cenpm Agpat1 Ca7 F8 Zfp865 Smim45 Cecr2 Gbx1 Fgd4 Fbxo31 Nol9 Schip1 Lefty1
Sack1d E4f1 Zkscan8 Colgalt1 Fahd2a Dda1 Ass1 Kdm1a Drosha Gnai2 Cnih4 Cnpy1 Yars1 Trub2 Rmdn3 Map1b Gtf3c4 Pxylp1 Brix1 Pola1 Atl3 Dpy19l4 Cox4i1 Melk Fam169a
Ostc Guf1 Adamts1 Dcaf12 Pole3 Dll4 Kdf1 Srrm3 Marchf6 Sfmbt2 Sumf2 Ube2o Fam78b Psmg3 Iah1 Agap2 Mrpl33 Slc33a1 Trnau1ap Ap3m2 Pabpc4 Hax1 Spred3 Fam162a Ly6g6c
Tmem132a Gadd45gip1 Sirt1 Ift54 Mrpl16 Sp1 Zfp236 Lias Rnf6 Prrg4 Fundc2 St3gal4 Rrp1b Trpm7 Nif3l1 Mphosph10 Ehd2 Gemin5 Smad1 Gpi1 P4ha1 Gtf2h3 Tsfm Trim59 Tagln
Rapgef6 Fanci Wdr55 Sox30 Poli Capns1 Ric8a Dars2 Arhgap10 Klk13 Pum1 Gls Kiaa1522 Chek1 Hdhd2 Gm20390 Foxn3 Mei4 Zfp521 Zfp280b Fbxl14 Mxra8 Mrm3 Mxd3 Serpina3i
Adnp Cox7a2 Large1 Fam110a Fbxo15 Trmt13 Ythdf1 Wdr4 Mcm3ap Tnrc18 Bsdc1 Sgtb Ttc13 Trim25 Arhgdia Eif3k Gtf3c3 Naa30 Ube3c Ascc1 Psmc3 Slc1a5 Optc Sertad4 Nfasc
Mtpap Nop56 Phykpl Nme1 Slc25a11 Dnajc15 Fam163b Shc1 Cntnap2 Lrrc9 Irgm1 Klhl5 Cxxc1 Gss Faap100 Eno2 Ppib Slco4c1 Ier3ip1 Chst10 Itpripl1 Rnf14 Mme Slc7a3 Mfap1a
Palld Ripor2 Rcan1 Mtmr7 Slc28a3 Nudt17 Stk39 Nutf2 Zfp276 Slc16a3 Ttn Emc7 Arb2a Usp24 Pnp Pex14 Asb7 Ndufb6 Cerkl Lgr6 Pex19 Atg5 Wdr76 Ssh2 Zc3h3
Micall2 Bud13 Clcn7 Wdr48 Pgk1 Gm20521 Tyw3 Ints12 Ddx41 Zbtb45 Usp1 Gpr19 Bicd1 Dync1li2 Phax Lbr Atf6 Mtmr2 Saal1 Pik3ip1 Ncapg2 Dapp1 Rgs22 Napg Celf3
Bin1 Ncaph2 Cdt1 Hcfc1r1 Tgfbr3 Sik1 Sfrp2 Ap2b1 Arhgef7 Vps28 Gngt2 Pink1 Rpl27 Plekha2 Adck5 Ccnb1 Ap5m1 Gins1 Slc6a16 Pdcd11 Clasrp Ropn1 Syn3 Cox18 Elf3
Noc2l Wdr36 Dennd2c Plekhb1 Cyp2s1 Glp1r Ube2l3 Prrt3 Trim2 Pnldc1 Tsc1 Ppp1r15b Mideas Trim36 Gnaq Acsf3 Lmna Zfp786 Agap1 Znhit3 Epg5 Ccdc87 Mtfmt Rps18 Ccdc85c
Ap4e1 Pde4d Slfn9 Cd164 Selenom Ctsl Bcap29 Dnph1 Kctd4 Ggn Racgap1 Unc5b Tox3 Oxsr1 Sbno1 Psors1c2 Poc5 Sf3a3 Pde7a Eif2s3x Igsf1 Rcc2 Ift122 Pipox Procr
Gpat4 Ncaph Lrp11 Slc38a6 Ttc28 Zfand4 Abca7 Gan Eid2 Tk2 Zbtb22 Adam19 Rpl3 H4c1 Birc2 Tcn2 Otulin Rnmt Mien1 Dcaf5 Scamp3 Mfap1b Ttc21b Pak5 Zfp704
Lzic Smc6 Phb1 Ddx56 Crtac1 Timeless Supv3l1 Adamts6 Ldhb Ssh1 Ntan1 Eddm13 Dhx36 Synj2 Chst8 Inip Dync1i2 Wipf2 Guk1 Marveld3 Micu1 Tpp2 Cep295 Ikbkb Cd2
Ddx20 Parp3 Clec12a Fosb Arl6ip6 Dcaf10 Pstpip1 Ubr4 Zbtb5 Trak2 Nploc4 Riox1 Nfs1 Fgfr3 Lurap1 Rdh10 Stxbp2 Trib3 Mdm4 Atp5f1d Slc68a1 Trim34a Ro60 Gm49342 Dnajc16
Kcnj4 Rgcc Pcbp4 Gas2l3 Snrnp27 Ecpas Mrpl19 Wdr70 Mcts1 4930558K02Rik Suco Tefm Phkb Lhx4 Ypel5 Rnaseh2a Gtf2f2 Lrsam1 Tmem242 Sorbs3 Ptpn23 Pds5a Gorasp2 Rev1 Mrps33
Myo9b Cdc37l1 Isca2 Abhd10 Asns Lpcat3 Flot2 Pcolce Abr Rfng Cenpe Cnpy2 Slc35d1 Orc5 Rfx2 Pcyt2 Capzb Strn3 Ift46 Tbcc Lyrm9 Rsrp1 Lrrk2 Arf1 Sec11a
Clvs1 Cxcr3 Ado Wasf1 Sdc4 Mga Nat10 Cops8 Ankrd29 Bambi Epn1 Ppp1r9b Rbm25 Cdc42bpb Cgrrf1 Manba Zfp623 Prpf4 Rnf5 Pdcd2l Pias3 Ahcyl1 Tfam Alad Mis18bp1
Mid1ip1 Wnt8a Pcsk5 Tbc1d22a Notch4 Vmp1 Eif4e1b Plec Polr3c Hps3 Cmss1 Chordc1 Cog7 Urgcp Pdgfa Nol11 Uqcrfs1 Exoc5 Tbx20 Cdkn2a Atp8a1 Eif4h Trp53inp1 Trmt44 Chrna7
Dnmt3a Agtpbp1 Eef1akmt3 App Gen1 Cyp4f13 Amacr Helq Cdk5rap3 Dusp22 Ap4m1 Fbxw2 Slc44a3 Tmem179b Tra2a B4galt6 Tssk6 Tcp1 Cpz Elmod2 Rora Usp35 Rbm18 Bmp7 Hspbap1
Slc1a4 Atp5mj Tmub1 Msi2 Tor1aip2 Cldn4 Ndor1 Eras Edf1 Runx1t1 Foxp1 Glipr2 Kif2c Foxf2 Tmem268 Slc35e2 Palm Timm50 Etl4 Cdc26 Shc4 Snx12 Frzb Cacul1 Wdr5
Cdk15 Ppp1r11 Rapgef1 Apoe Sgo2 Afdn Scaf1 Itga6 Flna Thada Pa2g4 Srrm2 Itgb4 Zfp383 Dynll2 Zc3h11a Arih2 Nrbf2 Dhx33 Abl1 Ginm1 Slc35a1 Gsn Cdkn2b Srpra
Mrpl34 Necab1 Aftph Urb2 Foxh1 Snrpc Pwwp3b Zmynd8 A330017A19Rik Eloa Khnyn Det1 Ptrh2 Nln Twf1 Zfp740 Spns2 Ift56 Calm1 Dhodh Nppb Gm43738 Atp6v0a1 Sc5d Mdk
Trappc5 Jpt1 Usp31 Nkiras2 Rnf128 C1qbp Nkiras1 Nolc1 Vasp Vrk1 Neil2 Suox Ndufa5 Tmem167b Ccnc Bscl2 Stradb Map3k9 Ipo9 Slc12a4 Nenf Ptpra Hmgn1 Nol3 Plk3
Ulk1 Rpl38 Cryba4 Get4 Ddc Flot1 Tlcd2 Fgfrl1 Map3k6 Slc25a29 Spaca6 Arhgef1 Nt5c3b Iqcg Mcf2l Tubgcp2 Frs3 Ppp4r1 Vps18 Fancl Tbc1d31 Rpusd2 Eif3j1 Gzf1 Uba2
Zfp850 Ms4a13 Amot Yes1 Golga5 Prc1 Tmem101 Zfp395 Fam227b S100pbp Kat6a Pik3ca Sos1 Cep128 Dctn6 Tm7sf3 Rusc2 Slc27a4 Rmnd5a Usp2 Zc3h15 Pgghg Bmf Rps15 Cfap52
Lmf2 Frg1 Fbxo46 Nkx2-2 Agrn Gas2 Wfdc3 Arl14ep Sox14 Zfp57 Smu1 Gng3 Cacng7 Acin1 Cdk7 Galnt17 Phlda3 Srsf7 Cct4 Treml2 Efcab14 Rnf220 Tex15 Plpp3 Arid3a
Arpc3 B4galt7 Mmp25 Ece1 Pigc Dgkb Eloc Prpf40a Ccdc43 Nudt6 Slc39a14 Tkt Skil Maneal Zswim9 Emg1 Pfn2 Ccdc74a Atp6v1f Rab3gap2 Rbms2 Tead2 Rragc Ttc9c Noc3l
Yipf6 Ubap2 Tnfrsf11a Dbr1 Faxc Ssc4d Utp14b Coprs Stra8 Skp1 Erc1 Cbln3 Commd1 Sntb2 Eftud2 Dnttip1 Ube2k Mrpl13 Trim47 Socs2 Kcns3 Alg13 Nras Pwwp2b Rtel1
Gna11 Tmem69 Spata7 Gfus Myrf Nelfe Cep104 Adam5 Emx1 Wars1 Zfp518a Fam20b Aaas Hsp90aa1 Ppil3 Ciapin1 Castor2 Sh3bp4 Igf2bp1 Nsrp1 Rhot1 Ube2c Coq10a Psmg1 Sh3pxd2b
Cuta Erlin1 Glrx2 Eef1akmt1 Birc5 Gpr20 Skic8 Maml2 Ddx10 Lsm14a Fbxl9 Flywch1 Nrtn Dhrs13 Cul3 Zcchc4 Poc1b Txnip Atp5mf Irak2 Naa16 Ncoa4 Ccdc59 Api5 Rad18
Ift172 Lrwd1 Ypel1 Gsta4 Eif4a1 Gm10295 Ap4b1 Map2 Klhdc4 Tars2 Ube2g2 Dffb Palm3 Spp1 Nmral1 Selenop Zfp217 Ccdc88a Ppp1r21 Pacc1 Dipk1a Cpsf4 Myo1c Ccdc50 Ablim1
Ssrp1 Herc4 Cdca2 Epha2 Loxl4 Nudt9 Sulf1 Snip1 Tbc1d9 Tmem214 Pfkfb1 Cyp20a1 Btbd8 Nr5a2 Mrpl1 Kctd20 Prr11 Crabp2 Mtus1 Rb1cc1 Ppp1cb Rps27l Zfp410 Rexo1 C1galt1
Champ1 Plagl2 Rfx1 Hnrnpu Nt5c3 Gm42878 Klf9 Iqck Ackr4 Mageb16 Kcnq3 Zfp148 Mrps18c Ltbp2 Mff Mkx Aurka C2 Nefl Rmp64 Meis2 Cfap45 Spata24 Chd1l Nae1
Myh14 Spc25 Pef1 Clpx Atad5 Kif11 Ppp1r16a Mprip Prdm15 Ash2l Borcs5 Utp14a Efcc1 Esp8 Ccdc14 Ppp2r5b Rbm22 Stag2 Marchf10 Esrp2 Hilpda Shroom2 Zscan21 Slc25a40 Mtcl1
Shisa6 Samd5 Ppm1f Arsa Trappc8 Cdk13 Golga3 Rbm8a Aagab Atp5mk Kdm5b Ksr1 Ctcf Acad10 Psmb6 Lrrc73 Bacc1 Gm43552 Etv5 Rptor Crcp Stat3 Mapk7 Cul9 Pax6
Ndufb7 Raph1 Metap1d Rasgrp2 Dtx1 Fam81a Acat2 Pald1 Arhgap1 Cnpy3 Paics Tmem203 Itprip Nkain4 Nfkbil1 Ctsb Srsf11 Rps6ka2 Abcd1 Znrd2 Sigmar1 Hsd17b14 H13 Rassf1 Rexo2
Dagla Hacl1 Rpl35a Dcbld2 Mybl2 Dph5 Prkci Sgpp2 Cd37 Tmem168 Ifitm1 Fnip2 Maml3 Commd2 Dr1 Gpatch1 Sorl1 Anapc7 Tnnt1 Rpusd4 Mex3a Ahrr Zscan25 Zfp35 Mpped2
Uqcc3 Eif1ax Ift57 Rhobtb3 Rarg Bard1 Mettl25 Ptpn12 AW551984 Ccnh Shcbp1 Dynll1 Kctd18 Chchd1 Mnat1 Tbc1d14 Lamtor5 Helb Mphosph9 Casp3 Zfp7 Mllt1 Ssb Klhl10 Usp18
Arhgap22 Cdk5rap1 Trp53 Kdm3a Aldh7a1 Nsd2 Oas1g Zfp791 Tapbp Magoh Coq8b Ubiad1 Emc1 Gm14393 Knop1 Tomm7 Mex3d Pklr Rtkn2 Jtb Srebf2 B3gnt5 Ankrd13d Mitd1 Atad2b
Irf2 Ddx46 Mrps35 Myadml2 Prdm1 Pkib Elobl Plcb1 Baiap2 Nedd1 Npm3 Natd1 Arfgap1 Madd Gpr156 Tm4sf5 Pym1 Larp1 Csrnp3 Cdca4 Evi5 Itpka Pcnp Msl2 Phb2
Gemin2 Ascl4 Aurkb Niban2 Celsr3 Nxf1 Map3k3 Ubc Fgfr2 Dppa2 Akap9 Gle1 Pld2 Khdrbs3 Rpl9 Coa8 Eeig2 Kctd9 Ckap5 Phip Spic Fdx1 Taf6l Polr1h Wsb2
Ticam2 Ska2 Lrrc2 Proser2 Taf5 Mcee Iqch Snhg11 Mrpl30 Rpl13 Gtpbp10 Echdc1 Hspb9 Zfp748 Ddb2 Mrps17 Hebp1 Cend1 Snrnp35 Rest Rnf146 Ganc Lgals8 Ddx18 Creb3l2
Usp30 Prr15l Gm26938 Setd6 Ptdss2 Fbxo44 Ube2j2 Alas1 Dop1b Ccnl2 Arid1a Pakap Rpp14 Triap1 Tmcc1 Lmtk2 Tyms Ptges2 Elovl7 Dynlt2b Dna2 Gcdh Kcnc1 Fgf1 Sat1
Xtbd1 Jmjd1c Zdhhc18 Atf3 Rfc5 Rad54l2 Prkdc Ttc32 Gpam Ddah2 Map1lc3b Adgrb3 Pitpnb Poldip3 Igdcc3 Tsn Actr3 Cog4 Zbtb7b Skida1 Lynx1 Polr2j Tfrc Hagh Syt1
Shroom3 Pak2 Prkag2 Lancl1 Anks3 Ep400 Zfp639 Trap1 Nr2f1 Vta1 H2-M5 Cyfip1 Pot1a Asrgl1 Gpatch11 Atxn1l Adamtsl5 Smim10l2a Marchf11 Arhgap6 Rnf139 Zfp622 Armcx1 Pkp3 Amotl1
Adgrl1 Cd55 Adra1b Gm20517 Tsen54 Mtarc2 Dgat1 Tmem208 Rpl18 Sf3b3 Cdh2 Etv1 Polg2 Mia2 Cfap44 Cdk9 Rpl7 Cbarp Hddc3 Smim30 Vps52 Mog Ppp1r1a E030030I06Rik Prim1
Mbtps1 Robo4 Nsl1 Kiaa0100 Cpsf1 Pigl Tob1 Slk Timm44 Aff1 Nup133 Cd59b Ube2d2a Gm9958 Opa1 Wdr73 Med20 Klk1b22 Psme4 Hinfp Mettl14 Zfp712 Laptm4b Frmd4a Ighmbp2
Mlf2 Utf1 Abi3 Mrps21 Yju2 Lcmt2 Rgl2 Slc49a4 Tmt1a Aste1 Secisbp2l Gps2 Asl Ndufab1 Prpf38a Jmjd4 Tatdn1 Pwwp3a Cep83 Dgkz Slc7a6os Rab5c Rnf213 Tle3 Sgk1
Nsfl1c Pfkfb4 Nup54 Dnajc21 Tcea2 Frmpd1 Sap25 Iars1 Clcc1 Tfb2m Tmem126a Tbck Polr1b Prrc2c Sema6b Park7 Prpf40b Adgrv1 Lins1 Tmem169 Lsm5 Paip2b Mknk2 Fignl1 Mtf1
Tspan1 Wdr45b Vamp1 Foxr2 Ciao2b Sipa1l1 Tbrg4 Rps24 Adar Chadl Syndig1 Stoml1 Lsm10 Sema3e Golga4 Dnajc11 Elovl6 Zc3h13 Glrx3 Srek1ip1 Zmiz1 Steap1 Mrpl3 Pomgnt1 Itgb7
Plekha8 Ift38 Taf5l Zfand3 Tulp1 Ube2b Apbb1 Apex2 Hes6 Dnajc4 Atp10d Plek2 Npm1 Kifc1 Mrpl12 Mmp24 Orc1 Aurkaip1 Stx8 Rraga Psmb1 Mettl1 Kdm3b Surf6 Fkbp9
Psma7 Crybg2 Dok2 Gpr146 Tmem80 Adgre5 Taf11 Uchl1 Hsf1 Sf3a1 Pitpnc1 Myo10 Slc9a1 Bola1 Cbx8 Pou5f1 Mtbp Mylip Dclre1b Ahi1 Rap1gap Gfm2 Zfp523 Setx Nemp1
Thsd1 Cpsf4l Ccs Fan1 Zfp579 Crhr1 Specc1 Pde4a Klhl12 Cyyr1 Mymx Slc16a5 Serpinh1 Vpreb1a Olig3 Ubxn1 Mcoln1 Ankrd24 Smyd4 Slc25a5 Cfl2 Tbp Zfp74 Insr Pax2
Nubpl Tmem106a Ski Mogs Tmem248 Lpp Dhx9 Pmpcb Klhl34 Rtn3 Nhlrc3 Mims1 Rassf10 Hyal2 Crip1 Gps1 Soat2 Zc3hav1l Mtg1 Hspb8 Psmb2 Hirip3 Ehmt2 Recql4 Rad54l
Ptpa Cgref1 Cacng6 Nop53 Dus1l Per2 Nfat5 Usp12 Primpol Gria3 Susd6 Bahcc1 Rlf Dlg3 Ncoa7 Cryz Iqsec1 Josd1 Stk11 Myo1h Rgma Polr3b Pdlim5 Fbxo48 Zfp809
Atg2a Disp1 Ccdc181 Mcph1 Ppp4r3b Ost4 Lrrc24 Stard6 Ldb1 Ptcd2 Snx13 Lamb2 Timm13 Rnaseh1 B230307C23Rik Tns2 Pde1b Anapc16 Hsd17b7 Kif15 Tagln3 Arhgef9 Mmp15 Csnk2a2 Eif4ebp1
Ift20 Mrps2 Tmco1 Pcnx3 Lrrtm3 Rab21 Polr3a Psma8 N4bp2l2 Rara Ndufaf4 Casp2 Mcrip1 Nxt2 Marchf8 Rerg Lpin1 Nop10 Hdac9 Fbxo43 Ido1 Fubp3 Fbln5 Prickle1 Atg13
Ifnar1 Top3b Tppp Mgarp Zfp946 Nrep Blvra Mnt Tamm41 Ccni Alg8 Mapkapk2 Tyro3 Slc46a1 Klf2 Lrif1 Cdk5 Speg Gorab Smim8 Nomo1 Zkscan5 C2cd4c Chmp1b2 Washc1
Evc2 Icmt Sec16a Tbx3 Cyb561d1 Cdh10 Fitm2 Dnajc9 Ndrg2 Zng1 Otub2 Amotl2 Rabggta Efna1 Mat2b Magi2 Chst5 Fbln1 Ank Zc3h18 Asph Foxo6 Cisd3 Mrpl18 Nme4
Mrpl21 Cert1 Actl6b Foxn2 Bbc3 Slit2 Camk2b Ttc9 Rbpj Cops7a Impact Timm22 Dnajc8 Agpat2 Vars1 Trip4 Sbf1 Rpl23 Chfr Map7 Man2b2 Rnf43 Samtor Tbcd Rxfp2
Hmces Acp2 Nol6 Plekho2 Cdk5r1 Trpa1 Trp53rkb Sart3 Tpd52 Gm20604 Ddx51 Phldb2 Lss Rad1 Hlcs Ippk Gdf1 Acss1 Rin2 Gse1 Mrpl38 Atg16l2 Ap1m1 Gatad1 Zfp36
Mthfd2l Sdhaf4 Cpt1c Htr1b Caap1 Arfgef2 Idi1 Lin54 Ccn3 Ccdc134 Mtif3 Nnmt Trmt5 Cyp2u1 Kctd13 Piwil2 Nudc Ehbp1l1 Ankrd44 Slc35f3 Ddx47 Donson Dot1l Gpx8 Srrm4
Pdgfc Katnbl1 Cdc16 Ankle1 Hpca Rdh14 Pigu Cmtm7 Limk2 Lasp1 Adamts10 Bcl9l Vdac2 Resf1 Brd1 Ddx52 Snx8 Dpf3 Tmem106b Elk4 Zfp414 F2rl1 Atf7ip Sidt2 Reps1
Selenoh Gdpd1 Cbx7 Ampd2 Otud5 Pcid2 Mthfd1l Zrsr2-ps1 Glod4 Fzd9 AA474408 Gins3 Arf4 Rpl32 Atxn7l2 Ap1s1 Atp8b3 Plgrkt Catsper1 Zbed6 Ercc2 Ythdf2 Zfp568 Zfp69 Klk1
Zfand2a Cdk2ap1 Timcc Faah Lgr4 Tmem121 Ddhd2 Clk1 Rbm38 Tmem156 Arvcf Nup42 Stx1a Ncbp2as2 Pex11g Adat1 Ccpg1 Ap3s2 Atp6v1a Aebp2 Kctd21 Smarcc1 Sec24c Reep4 Gm11175
Syce2 Rab5if Rpp38 Nfia Tgif1 Apold1 Srsf10 Rfc1 Ttc14 Tgm3 Echs1 Itpr1 Hrk Kyat3 Caprin1 Slc43a1 Gm9925 Mcm4 Mrps15 Scamp1 Pgm2l1 Tma16 Kifc5b Lrfn3 As3mt
Cisd1 Klf5 Ifitm5 Hus1 Lama1 Sec62 Cimap2 Tcea3 Anapc2 Fbxo2 Mapda Tgfbrap1 Lactb Eef1g Myl6b Fam169b Hmgcs1 Ncam1 Brca2 Tjp2 Spred2 Foxq1 Zfp710 Klk10 Oxct1
Idh1 Trh Gnas Yrdc Pus1 Eif4enif1 Zfp68 Mtln Aifm1 Plcb3 Ddx31 Rab14 Scap Prmt7 Nfrkb Zdhhc15 Fgf17 Nabp1 Calu Itm2b Ccdc157 Macrod1 Sanbr Vps13d Depdc7
Lrrc14 H1f4 Ring1 Adgrl3 Socs3 Alkbh4 Bcap31 Dll3 Wwc2 Mapre2 Tent5d Tmem131l Prdx2 Nipsnap1 Fam53b Atp13a2 Polr1has Pacrgl Mix23 Cirsr Map4k4 Tecpr1 Tmem223 Chmp2a Itpk1
Itgbl1 Mrpl14 Sir2l1 Exoc7 Abhd8 Cd59a Qdpr Bag5 Pask Zbtb40 Irgq Rtcb Tomm6 Arel1 Cand2 Myl4 Scrn3 Pisd Hdgf Polr2d Hexim2 Kdm8 Sdad1 Ptf1a Tsen15
Mrpl40 Cenpl Tomm5 Chst1 Aimp1 Pex12 Khdrbs1 Dph1 Atg10 Dtwd1 Ccnt2 Nav1 Insig1 U2surp Cox5a Msh2 Dhx8 Parn Tmem42 Rbm34 Mydgf Ccdc40 Zbtb24 Sema4g Myl12a
Smyd5 Mbip Axin2 Nfe2l1 Skic2 Pgd Ube2j1 Calm2 Nelfb Tmem88 Haspin Gstm1 Etfbkmt Lars1 Slc5a4a Nmnat1 Erc2 Lrrc20 Ube2a Igfbp6 Eif2b5 Heatr5b Gtf3a Prrc1 Tmem63c
Gm21981 Pds5b Irx1 Kctd3 Ppp2r5a Adipor2 Unc13a Zer1 Anapc11 Pstk Ehf Sfi1 Sulf2 Pxk Polr3d Ss18l2 Uqcrc1 Ap1g1 Cpeb2 Slc8b1 Cep78 Map2k5 Cnnm4 Nbeal2 Ddit3
Pml Dstn Rnf216 Tspyl3 Tbc1d10c Mbd2 Ggct Septin9 Rnf115 Extl3 Proser1 Nod2 Cbfa2t3 Mycl Zfp558 Prss36 Ufm1 Steap3 Zfp511 Mt1 Ptpn21 Nek11 Deaf1 Dnali1 Trim71
Cul4a Dusp19 Zfp251 Vrtn Six5 Meis1 Chrnb4 G6pc3 Pigm Pcca Ppp1r37 Snx15 Aggf1 Mllt6 Rnf44 Dnaaf19 Kif7 Ndufb9 Nfyc Fcor Sh3gl1 Dmtn 1700029H14Rik Alpk3 Gabrb2
Dhx30 Nhs Ppp1ca Zdhhc3 Spg11 Gja4 Toe1 Uchl5 C8g Taf3 Osr2 Rigi Crygn Fdps Elovl5 Mcm7 Ppara Mthfsd Tet1 Lama5 Bop1
